Organism: Homo sapiens
Source: miEAA, GO Annotations mature

microRNAs (3):
hsa-miR-431-5p, hsa-miR-200c-3p, hsa-miR-133b

microRNA set: positive regulation of neuron projection development (GO:0010976)
